immunodeficiency 61
Caenorhabditis elegans, Alliance of Genome Resources disease annotations

A B cell deficiency characterized by onset in early childhood of recurrent infections due to an intrinsic defect in the ability of B cells to produce antibodies that has material basis in hemizygous mutation in the SH3KBP1 gene on chromosome Xp22.12.

Identifier: DOID:0111999
Synonyms: AGMX2; IMD61; SH3KBP1-RELATED CONDITION; XLA2; X-linked agammaglobulinemia type 2
Parent terms: is a autosomal recessive disease; is a X-linked agammaglobulinemia; is a B cell deficiency
Evidence codes: IEA electronic annotation

Associated genes (1):
- cdap-2 (SH3 domain-containing protein): implicated via orthology, IEA based on SH3KBP1 (Hsa)
